Organism: Drosophila melanogaster
Source: Alliance of Genome Resources disease annotations
Evidence codes: IEA electronic annotation

Associated genes (4):
- CG2964 (uncharacterized protein): implicated via orthology, IEA based on Pklr (Mmu)
- CG7069 (uncharacterized protein): implicated via orthology, IEA based on Pklr (Mmu)
- CG7362 (uncharacterized protein): implicated via orthology, IEA based on Pklr (Mmu)
- PyK (Pyruvate kinase): implicated via orthology, IEA based on PKLR (Hsa), Pklr (Mmu)

Disease: congenital nonspherocytic hemolytic anemia 2
A congenital nonspherocytic hemolytic anemia that has material basis in homozygous or compound heterozygous mutation in the PKLR gene on chromosome 1q22.
Identifier: DOID:0111077
Synonyms: CNSHA2; hemolytic anemia due to red cell pyruvate kinase deficiency; PK deficiency; pyruvate kinase deficiency; pyruvate kinase deficiency of erythrocyte; pyruvate kinase deficiency of red cells
Parent terms: is a autosomal recessive disease; is a congenital nonspherocytic hemolytic anemia; is a Pyruvate Metabolism, Inborn Errors
